ZNF689 (Homo sapiens): relations recorded in curated interaction databases

ZNF689 interacts with ADARB1 (BioGRID) [PMID 33961781]; ANKS3 (BioGRID) [PMID 33961781]; APOBEC3C (BioGRID) [PMID 33961781]; C1QBP (BioGRID) [PMID 33961781]; CBX3 (IntAct/BioGRID) [PMID 27705803]; CBX5 (IntAct/BioGRID) [PMID 20562864, 27705803]; CNBP (IntAct/BioGRID) [PMID 28514442, 33961781]; CTNNBL1 (BioGRID) [PMID 33961781]; CUL3 (BioGRID) [PMID 35563538]; DDX21 (BioGRID) [PMID 33961781]; DGCR8 (IntAct/BioGRID) [PMID 28514442, 33961781]; DHX57 (BioGRID) [PMID 33961781]; FGF3 (IntAct/BioGRID) [PMID 28514442, 33961781]; FLAD1 (BioGRID) [PMID 33961781]; H2AX (BioGRID) [PMID 33961781]; HNRNPF (BioGRID/HPRD) [PMID 16568080]; HNRNPU (BioGRID/HPRD) [PMID 16568080]; KRR1 (BioGRID) [PMID 33961781]; LIN28B (BioGRID) [PMID 33961781]; LLPH (BioGRID) [PMID 33961781]; MAGEB2 (BioGRID) [PMID 33961781]; MRPS31 (BioGRID) [PMID 33961781]; MRPS5 (BioGRID) [PMID 33961781]; MRPS9 (BioGRID) [PMID 33961781]; MTCL2 (BioGRID) [PMID 33961781].
ZNF689 interacts with NCL (BioGRID/HPRD) [PMID 16568080]; NIFK (IntAct/BioGRID) [PMID 26186194, 28514442, 33961781]; NOL12 (IntAct/BioGRID) [PMID 26186194, 28514442, 33961781]; NOTCH2 (BioGRID) [PMID 33961781]; OASL (BioGRID) [PMID 33961781]; PRR11 (IntAct/BioGRID) [PMID 26186194, 28514442, 33961781]; PTCD3 (BioGRID) [PMID 33961781]; RBM19 (BioGRID) [PMID 33961781]; RNF151 (BioGRID) [PMID 33961781]; RPF1 (IntAct/BioGRID) [PMID 28514442]; RPL11 (BioGRID) [PMID 33961781]; RPL17 (BioGRID) [PMID 33961781]; RPL18A (IntAct/BioGRID) [PMID 28514442, 33961781]; RPL26L1 (BioGRID) [PMID 33961781]; RPL31 (BioGRID) [PMID 33961781]; RPL36 (BioGRID) [PMID 33961781]; RPL7 (IntAct/BioGRID) [PMID 28514442]; RPS13 (BioGRID) [PMID 33961781]; RPS16 (BioGRID) [PMID 33961781]; RPS3 (BioGRID) [PMID 33961781]; RPS3A (BioGRID) [PMID 33961781]; RPS6 (BioGRID) [PMID 33961781]; RRP8 (IntAct/BioGRID) [PMID 28514442]; RSL1D1 (BioGRID) [PMID 33961781]; SMARCAD1 (BioGRID) [PMID 21549307, 33961781].
ZNF689 interacts with SRSF12 (BioGRID) [PMID 33961781]; SRSF4 (BioGRID) [PMID 33961781]; SRSF5 (BioGRID) [PMID 33961781]; SRSF6 (BioGRID) [PMID 33961781]; TRIM26 (BioGRID) [PMID 33961781]; TRIM28 (BioGRID/HPRD) [PMID 16568080, 33961781, 35271311]; TRIM39 (BioGRID) [PMID 33961781]; UBE2O (BioGRID) [PMID 34921745]; YAF2 (IntAct/BioGRID) [PMID 27705803]; ZBTB38 (IntAct/BioGRID) [PMID 26186194, 28514442, 33961781]; ZBTB40 (BioGRID) [PMID 33961781]; ZBTB47 (BioGRID) [PMID 33961781]; ZCCHC9 (BioGRID) [PMID 33961781]; ZNF169 (IntAct/BioGRID) [PMID 28514442, 33961781]; ZNF184 (BioGRID) [PMID 33961781]; ZNF197 (BioGRID) [PMID 33961781]; ZNF324B (IntAct/BioGRID) [PMID 28514442, 33961781]; ZNF467 (BioGRID) [PMID 33961781]; ZNF574 (BioGRID) [PMID 33961781]; ZNF593 (BioGRID) [PMID 33961781]; ZNF707 (IntAct/BioGRID) [PMID 26186194, 28514442]; ZNF773 (BioGRID) [PMID 33961781]; ZNF777 (BioGRID) [PMID 33961781].